Organism: Homo sapiens
Source: Rat Genome Database disease ontology annotations
Evidence codes: IAGP association of genotype and phenotype

Genes annotated directly (1):
- PIGW (phosphatidylinositol glycan anchor biosynthesis class W): IAGP from OMIM

Disease: hyperphosphatasia with impaired intellectual development syndrome 5
A hyperphosphatasia with impaired intellectual development syndrome that has material basis in homozygous or compound heterozygous mutation in the PIGW gene on chromosome 17q12.
Identifier: DOID:0070432
Synonyms: glycosylphosphatidylinositol biosynthesis defect 11; GPIBD11; HPMRS5; HYPERPHOSPHATASIA WITH INTELLECTUAL DISABILITY SYNDROME 5; Hyperphosphatasia with Mental Retardation Syndrome 5; PIGW-RELATED CONDITION
Parent terms: is a hyperphosphatasia with impaired intellectual development syndrome; is a Glycosylphosphatidylinositol Deficiency
